Organism: Bos taurus
Source: Gene Ontology annotations
Aspect: biological process
Evidence codes: IEA electronic annotation; ISS sequence or structural similarity

Genes annotated directly (3):
- KRIT1 (KRIT1 ankyrin repeat containing): involved in, ISS
- PTPRM (protein tyrosine phosphatase receptor type M): involved in, ISS; IEA
- SYNJ2BP (synaptojanin 2 binding protein): involved in, ISS

Genes annotated directly: involved in, IEA (9):
DAB2IP GDF2 THBS1 DNAJA4 ACVRL1 APOE ADGRB1 APOH BMP10

Further genes annotated to more specific terms (16):
- SPRED1 (sprouty related EVH1 domain containing 1)
- TGFB1 (transforming growth factor beta 1)
- VASH1 (vasohibin 1)
- MMRN2 (multimerin 2)
- ITGB1BP1 (integrin subunit beta 1 binding protein 1)
- ANGPT4 (angiopoietin 4)
- FGF2 (fibroblast growth factor 2)
- HDAC5 (histone deacetylase 5)
- KLF4 (KLF transcription factor 4)
- ATP2B4 (ATPase plasma membrane Ca2+ transporting 4)
- CSNK2B (casein kinase 2 beta)
- JUP (junction plakoglobin)
- HRG (histidine rich glycoprotein)
- NOTCH1 (notch receptor 1)
- GADD45A (growth arrest and DNA damage inducible alpha)
- TBXA2R (thromboxane A2 receptor)

GO term: negative regulation of endothelial cell migration
Any process that decreases the rate, frequency, or extent of the orderly movement of an endothelial cell into the extracellular matrix to form an endothelium.
Identifier: GO:0010596
Parent terms: is a regulation of endothelial cell migration; is a negative regulation of cell migration
Regulates: negatively regulates endothelial cell migration
Child terms with annotated genes: negative regulation of blood vessel endothelial cell migration (19); negative regulation of endothelial cell chemotaxis (2)
